GO term: carboxylic acid binding
Species: Mus musculus
Database: Gene Ontology annotations
Description: Binding to a carboxylic acid, an organic acid containing one or more carboxyl (COOH) groups or anions (COO-).
Identifier: GO:0031406
Parent terms: is a anion binding; is a organic acid binding
Child terms with annotated genes: hyaluronic acid binding (30); folic acid binding (13); glycine binding (14); glutamate binding (15); L-ascorbic acid binding (17); monocarboxylic acid binding (95); sialic acid binding (15); arginine binding (7); icosanoid binding (9); dihydrofolic acid binding (1); L-leucine binding (6); serine binding (4); L-DOPA binding (1); L-tyrosine binding (2); heparan sulfate binding (9); ganglioside GM1 binding (3); ganglioside GM2 binding (1); ganglioside GT1b binding (3); ganglioside GP1c binding (1)
Aspect: molecular function
Evidence codes: IEA electronic annotation; ISO sequence orthology; ISS sequence or structural similarity

Genes annotated directly (2):
- Hif1an (hypoxia-inducible factor 1, alpha subunit inhibitor): enables, ISS; IEA; ISO
- Phyh (phytanoyl-CoA hydroxylase): enables, IEA; ISO

Genes annotated directly: enables, ISO (13):
Akr1c13, Akr1c12, Akr1c20, Akr1c14, Akr1c21, Akr1c19, Akr1cl, Hmbs, Got2, Hmgcl, Aldh5a1, Akr1c18, Akr1c6

Genes annotated directly: enables, ISO; IEA (4):
- Pck1 (phosphoenolpyruvate carboxykinase 1, cytosolic)
- Got1 (glutamic-oxaloacetic transaminase 1, soluble)
- Grhpr (glyoxylate reductase/hydroxypyruvate reductase)
- Pgd (phosphogluconate dehydrogenase)

Further genes annotated to more specific terms (213):
2300002M23Rik, Acaca, Acacb, Acan, Acox1, Acox2, Acox3, Acoxl, Adh5, Adipoq, Agrn, Alb, Alox5ap, Apoc1, Arhgdia, Bcan, C1qbp, Castor1, Cd22, Cd33, Cd36, Cd44, Cemip, Cep104, Col11a1,
Cps1, Crabp1, Crabp2, Cyp26a1, Cyp26b1, Cyp26c1, Cyp2w1, Cyp4a14, Cyp4f14, Cyp4f40, Dgat1, Dhfr, Dmbt1, Dmgdh, Egln1, Egln2, Egln3, Epdr1, Fabp1, Fabp12, Fabp2, Fabp3, Fabp4, Fabp5, Fabp6,
Fabp7, Fabp9, Fcna, Fcnb, Ffar1, Ffar4, Folr1, Folr2, Ftcd, Furin, Gad1, Gad2, Gclc, Gfra2, Gldc, Glra1, Glra2, Glra3, Glra4, Glrb, Glud1, Glul, Gnmt, Gpr143, Gpr31b,
Grik1, Grin1, Grin2a, Grin2b, Grin2c, Grin2d, Grin3a, Grin3b, Grm7, Gss, Gsta1, Gsta2, Gsta3, Gsta5, Gstm7, Gstp1, Gstp2, Gstp3, Habp4, Hapln1, Hapln2, Hapln3, Hapln4, Hlcs, Hmmr,
Hnf4a, Hyal2, Id3, Igf2r, Impg1, Impg2, Insr, Itih1, Itih2, L1cam, Layn, Lcn12, Lrat, Lyve1, Mag, Mdk, Mthfs, Mthfsl, Mtr, Napepld, Ncan, Nme2, Nod2, Nos2, Nos3,
Nr1h4, Nr2f2, Nrtn, Ogfod1, Ogfod2, Ogfod3, P3h1, P3h2, P3h3, P4ha1, P4ha2, P4ha3, P4htm, Pcx, Pitpna, Pla2g1b, Plod1, Plod2, Plod3, Pmp2, Ppard, Pparg, Ppia, Prr7, Psap,
Ptgds, Ptn, Pygl, Rara, Rars1, Rbp1, Rbp2, Rbp7, Rida, Rtn4r, Rxra, Sardh, Scp2, Sele, Sell, Selp, Serpina5, Sesn1, Sesn2, Sesn3, Sh3glb1, Shmt1, Siglece, Siglecf, Siglecg,
Siglech, Slc19a1, Slc1a1, Slc1a3, Slc38a9, Slc7a6, Snca, Srr, Stab1, Stab2, Stard5, Stx3, Susd5, Thnsl2, Tm4sf5, Tmem175, Tnfaip6, Tnfrsf11b, Tulp3, Tyms, Ubr1, Ubr2, Ucp1, Ugt1a1, Ugt1a2,
Ugt1a5, Ugt1a7c, Ugt1a8, Ugt1a9, Uros, Usp17la, Usp17lb, Usp17lc, Usp17ld, Usp17le, Vcan, Vdr, Yars2
